# GO0052794 exo alpha 2 >3 sialidase activity

Organism: Homo sapiens
Source: miEAA, miRWalk GO mature

microRNAs (4):
hsa-miR-1229-3p, hsa-let-7a-5p, hsa-miR-124-3p, hsa-miR-155-5p
